Organism: Mus musculus (genes given as human orthologs)
Source: Harmonizome dataset MPO Gene-Phenotype Associations
Set type: phenotype
Association: gene-phenotype associations from phenotyping studies of knockout mice
Measurement: association by various assays depending on phenotype

Genes (36):
- ACP2 (acid phosphatase 2, lysosomal)
- AGTPBP1 (ATP/GTP binding carboxypeptidase 1)
- ARCN1 (archain 1 coat protein complex I subunit delta)
- ATM (ATM serine/threonine kinase)
- ATXN1 (ataxin 1)
- BCL2L2 (BCL2 like 2)
- CACNA1A (calcium voltage-gated channel subunit alpha1 A)
- CADPS2 (calcium dependent secretion activator 2)
- CAMK4 (calcium/calmodulin dependent protein kinase IV)
- CCND2 (cyclin D2)
- CEND1 (cell cycle exit and neuronal differentiation 1)
- CERS1 (ceramide synthase 1)
- DAB2IP (DAB2 interacting protein)
- DNM1 (dynamin 1)
- DPYSL5 (dihydropyrimidinase like 5)
- FOXP2 (forkhead box P2)
- GAS1 (growth arrest specific 1)
- GRID2 (glutamate ionotropic receptor delta type subunit 2)
- KCNJ6 (potassium inwardly rectifying channel subfamily J member 6)
- KIF14 (kinesin family member 14)
- MAP1B (microtubule associated protein 1B)
- MAPK8IP2 (mitogen-activated protein kinase 8 interacting protein 2)
- MYH10 (myosin heavy chain 10)
- MYO5A (myosin VA)
- NR1D1 (nuclear receptor subfamily 1 group D member 1)
- NTRK2 (neurotrophic receptor tyrosine kinase 2)
- PREX2 (phosphatidylinositol-3,4,5-trisphosphate dependent Rac exchange factor 2)
- RORA (RAR related orphan receptor A)
- SCYL1 (SCY1 like pseudokinase 1)
- SPTBN2 (spectrin beta, non-erythrocytic 2)
- STK38L (serine/threonine kinase 38 like)
- STUB1 (STIP1 homology and U-box containing protein 1)
- TOR1A (torsin family 1 member A)
- TRPC3 (transient receptor potential cation channel subfamily C member 3)
- VIM (vimentin)
- ZNF423 (zinc finger protein 423)

Gene list: abnormal purkinje cell dendrite morphology
any structural anomaly of the Purkinje cell body projections with hundreds of parallel spiny branches reaching up into the molecular layer (Mammalian Phenotype Ontology, MP_0008572)
Link: http://www.informatics.jax.org/searches/Phat.cgi?id=MP:0008572
